Organism: Danio rerio
Source: Gene Ontology annotations
Aspect: biological process
Evidence codes: IEA electronic annotation; ISS sequence or structural similarity

Genes annotated directly (3):
- cnot1 (CCR4-NOT transcription complex, subunit 1): involved in, ISS
- cnot7 (CCR4-NOT transcription complex, subunit 7): involved in, ISS
- helz (helicase with zinc finger): involved in, ISS

Genes annotated directly: involved in, IEA (5):
zfp36l2, zgc:114130, zgc:162730, zfp36l1a, sb:cb81

GO term: positive regulation of nuclear-transcribed mRNA catabolic process, deadenylation-dependent decay
Any process that activates or increases the frequency, rate or extent of nuclear-transcribed mRNA catabolic process, deadenylation-dependent decay.
Identifier: GO:1900153
Synonyms: positive regulation of deadenylation-dependent mRNA decay; positive regulation of mRNA breakdown, deadenylation-dependent decay; positive regulation of mRNA catabolic process, deadenylation-dependent; positive regulation of mRNA catabolic process, deadenylylation-dependent; positive regulation of mRNA catabolism, deadenylation-dependent; positive regulation of mRNA catabolism, deadenylylation-dependent
Parent terms: is a positive regulation of mRNA catabolic process; is a regulation of nuclear-transcribed mRNA catabolic process, deadenylation-dependent decay
Regulates: positively regulates nuclear-transcribed mRNA catabolic process, deadenylation-dependent decay
